Relations of Homo sapiens PTCHD4 in MSigDB transcription factor motif sets, through Pathway Commons

PTCHD4 has its expression controlled by AHR; CEBPG; FOXJ2; FOXO1; FOXO4; GATA1; HNF4A; IRF1; LEF1; MAX; MECOM; MEF2A; MTF1; MYB; MYC; NR1H4; NR2F2; PCBP1; PDX1; POU2F1; POU3F2; STAT4; STAT5A; STAT5B; TCF3.
PTCHD4 has its expression controlled by TLX2; TP53; VSX1; ZNF384.